# Conversion disorder

Organism: Homo sapiens
Source: DisGeNET, all sources
Class: Mental or Behavioral Dysfunction

Score below 0.1, mostly text-mined (21):
CYLD TNMD MFT2 ABO ACHE BDNF CNP COMT FMR1 CXCL9 MMUT PIK3CA PRNP SNAP25 HERPUD1 GPKOW CMPK1 IMPACT PALB2 LINC01672 GLC1P

UMLS: C0009946
